Organism: Homo sapiens
Source: Alliance of Genome Resources disease annotations
Evidence codes: IAGP association of genotype and phenotype

Associated genes (1):
- POMGNT2 (protein O-linked mannose N-acetylglucosaminyltransferase 2 (beta 1,4-)): implicated, IAGP

Disease: congenital muscular dystrophy-dystroglycanopathy type A8
A congenital muscular dystrophy-dystroglycanopathy type A that has material basis in homozygous or compound heterozygous mutation in POMGNT2 on 3p22.1.
Identifier: DOID:0111231
Synonyms: Congenital muscular dystrophy-dystroglycanopathy with brain and eye anomalies, type A8; MDDGA8; Muscular Dystrophy-Dystroglycanopathy (congenital with brain and eye anomalies), Type A, 8; WALKER-WARBURG SYNDROME, GTDC2-RELATED; Walker-Warburg syndrome or muscle-eye-brain disease GTDC2-related
Parent terms: is a congenital muscular dystrophy-dystroglycanopathy type A
